Organism: Caenorhabditis elegans
Source: WormEnrichr library GO Biological Process 2018
Set type: genes annotated to a Gene Ontology biological process

Genes (16):
clic-1, lpd-3, unc-57, dpy-23, ehs-1, unc-26, fcho-1, unc-11, snt-1, inpp-1, apa-2, snt-3, snt-7, aps-2, snt-2, dnj-25

Gene set: clathrin-dependent endocytosis (GO:0072583)
